nephric duct formation
Mus musculus, Gene Ontology annotations

The developmental process pertaining to the initial formation of a nephric duct. A nephric duct is a tube that drains a primitive kidney.

Identifier: GO:0072179
Parent terms: is a epithelial tube formation; part of nephric duct morphogenesis
Child terms with annotated genes: mesonephric duct formation (5)
Aspect: biological process
Evidence codes: IDA direct assay; IEA electronic annotation; IMP mutant phenotype; ISO sequence orthology; ISS sequence or structural similarity

Genes annotated directly (4):
- Hnf1b (HNF1 homeobox B): acts upstream of or within, IMP PMID:19913010
- Bmp4 (bone morphogenetic protein 4): involved in, ISS; IEA; ISO
- Gata3 (GATA binding protein 3): involved in, IMP PMID:16319112
- Pax2 (paired box 2): involved in, IDA PMID:12435636

Further genes annotated to more specific terms (4):
- Mir216a (microRNA 216a)
- Mir216b (microRNA 216b)
- Mir217 (microRNA 217)
- Wnt9b (WNT family member 9B)
